# ESRRB

Organism: Homo sapiens
Source: Harmonizome dataset JASPAR Predicted Human Transcription Factor Targets 2025
Set type: transcription factor
Association: target gene-transcription factor associations predicted using known transcription factor binding site motifs
Measurement: association by computational motif search

estrogen-related receptor beta. This gene encodes a protein with similarity to the estrogen receptor. Its function is unknown; however, a similar protein in mouse plays an essential role in placental development. [provided by RefSeq, Jul 2008] (NCBI Entrez Gene Database, 2103)

Genes (2500):
H4C15, PNKD, SLC39A13-AS1, ODF1, HIGD1C, GUCA1ANB-GUCA1A, POTEB3, RANBP17, SERPINA9, COQ8A, H3C7, MYZAP, ALPP, EVA1A, AGXT, HNRNPCL4, GDNF, GNRHR, TAS2R40, CYCS, ZNF98, CLCA1, OR4K2, GSTT2B, SLC23A1,
CST4, IFNA17, TMEM260, OR8B4, H2AC11, KYNU, TASOR2, KCNMB3, NOL6, VSIG2, HSD3B1, CASP7, IFNA2, IL9R, ATOH8, LINC02762, PINX1, TINAG, FTSJ3, IFNA5, BCL11B, SLC38A1, SWI5, EPX, STRIT1,
PTBP1, NPIPB6, TMEM129, SYCP2, OPN1MW3, SPINT4, CORO7-PAM16, IFT172, CD2AP, DHX35, STK16, GAS2L1, TCF7L2, SH3TC1, PSME1, MAGEE2, PPIP5K2, GIN1, RPL34, DUOXA1, CEACAM21, NAIP, GFAP, RASSF3, TMPRSS5,
OR8J1, ITM2C, ATP5F1B, DDX3Y, FAM240B, GRK2, UNC45B, SNRPB2, GRAMD1A, ZNF85, IFNA14, ATP5PB, OR13A1, TARP, HPGDS, SFTPA2, SLC28A1, FCRL6, MAGEB2, LRRC25, SMLR1, GLT6D1, GSTA3, FXYD1, AEBP2,
LILRA1, GDPD4, IFNA21, GABRB2, TSNAX-DT, PCGF5, GZMH, GOLGA6L26, CFAP61, GPR15LG, SCN4A, PCDHGA5, NAMPT, ZSCAN10, APOL2, SPSB4, POU6F2, KRT73, CRIPTO3, HOXB7, PCDHGA2, PCDHB11, NHLRC1, PHACTR3, HLA-DQB2,
MRPS34, IQCK, TMEM81, PLOD3, PHACTR1, LINC02268, RIMOC1, CDH26, RRAD, SGPP2, SPRR5, ERVK3-1, KIF20B, IL17F, NOP14, VPREB3, TMOD3, GLB1L, C3AR1, KIDINS220, RGMB, CD1E, MRPL37, FGFRL1, WNT2,
VGF, TEX13A, OR10G2, OSBP2, KATNA1, GYS1, RUVBL2, SWAP70, MMP12, TRAPPC8, TAC4, OSBPL10, CST2, DBR1, ZNF621, KIF2C, TPSG1, LEMD3, HSDL2, LAPTM5, DYRK1A, TLR4, MCMBP, SPATA17, UGT2A2,
TRAK2, NUDT22, STRADB, TTLL10, PPARA, RASD2, MREG, ZEB1, GPAM, MED31, NUDT19, RASSF10, ASS1, COA3, POLR1A, MED12L, LNX1, CTCF, CTSH, RNF186, IL25, ENDOU, GALC, UQCRH, IL33R,
IL18R1, FHL5, CD5L, DMAP1, SHPRH, ZNF24, MAGEB16, KRTAP7-1, KLHDC8A, MS4A8, NDUFAB1, KRT77, HBD, OLFM4, CD160, SPNS1, ADM5, RBL1, ASB17, KISS1R, TVP23A, ADM, CCM2L, DIRAS1, HOXC10,
TMEM33, RBM23, UQCRB, KRTAP19-8, LGALS16, MAGEA9, HID1, SPPL2A, UGT1A8, SSC4D, PPP1R9A, OSBPL9, NPBWR2, CDK5RAP2, KIAA1210, NPY4R2, CSF3, IFNA13, CRHBP, ADAMDEC1, CAPN11, SNAP25, OR4D10, BMF, BLNK,
DPYD, KTN1, NPEPL1, AOC2, CD300LF, COA1, LEUTX, FAM186A, SLK, SMR3B, MAGEB17, ACOT8, ANKUB1, WFDC10A, POLE2, SHISAL1, ZNF174, ZSCAN32, PLXNA4, TEX47, CACNG7, ATXN10, KRT25, DDIAS, RNF43,
ZFYVE9, ZBED1, DHRSX, UNC13D, DEFB105A, GOT2, PLA2G2E, GGNBP2, ZDHHC13, SPANXN4, BAG1, LIME1, GOLGA6L24, HYLS1, NPIPA5, TAS2R13, TBC1D3G, DUT-AS1, STS, OR11H2, SLC7A9, ACOX1, TEN1, IFNA16, A2M,
ERVFRD-1, ADGRD1, HACL2, SLC17A4, DAW1, WFDC12, MROH7, PROX2, SCGB1D4, MYH10, CEPT1, IDH1, NIBAN3, ZMYM6, CLEC4F, CYP27B1, DEFB110, HMGCR, NECAB3, PBOV1, ABCC9, OR6V1, PIGS, KRTAP12-2, DMBT1,
SPATA16, FAM156B, OR2A4, PFKFB2, SGK3, KLHDC2, OR6S1, TBC1D3I, SLC9C1, METTL9, IFNA4, IFNA10, BAG3, IFT27, ASPRV1, FAM153A, CBLL1, KRT13, NFYC, ZNF92, RAPGEF6, PSG8, IFNE, MRPS5, OR5M11,
SRP14, ANKS4B, HSBP1, OR10D3, TGM7, KIF2B, ACSL6, SLC27A5, AGBL3, ALDH3A2, IFT22, CEP63, SORBS3, NAALADL1, TEX50, BHLHE40, HNRNPCL1, GKN2, MFAP5, RIMBP2, DEFA4, TEX13B, OTX2, GLRX2, UBA7,
ZFP91, LPXN, PRDM7, SERPINA2, PLA2G2F, SPATA31C1, ZNF354C, DPCD, KDM3A, RPS6KL1, MOAP1, LYSET, OR11H6, GDF5, COLQ, PLD4, UGT1A10, TOPBP1, AMIGO3, ZNF878, SMR3A, MED16, FICD, PPP1R27, OR10AD1,
AGMO, PNLIPRP2, PIERCE1, SLC11A1, CUEDC2, RAPGEF4, CFAP74, MCTS2, RAB17, MPL, ECHDC2, G2E3, TANK, SMC4, OR2I1, URAD, GALNT3, LEFTY1, MIURF, HTN1, MICA, TTR, IDH3B, SDSL, TSKU,
MC2R, EIPR1, TPPP2, ORMDL3, OR10J5, COMTD1, PNMA8A, NAA16, CPM, SPANXA2, OR4Q3, TRPT1, FKTN, PDE8A, FAM185A, CEACAM5, DSN1, HTR1F, GP5, KRTAP20-3, MOGAT2, IL18RAP, SLC4A2, GPIHBP1, SLC2A12,
SLC22A15, JADE2, KRT2, FBXO9, AMOT, CEP164, SNCA, ITGB1BP2, NEK9, MSH6, OR10K2, NDUFA2, RETN, HDHD5, CTAGE8, CTAGE9, CTAGE6, ITPRID1, OR5D3, TFF2, HIVEP2, DNAJC17, KRTAP5-7, GRAMD2B, HSH2D,
PI16, ACOD1, TGIF2LX, PRKRIP1, PTPRZ1, SLC22A7, DAPK2, LYZ, CARD18, ASAH2, FBF1, ZNF768, APLP2, SLC2A6, RNF7, SERPINC1, WASF2, SLC38A3, RNF111, ALMS1, SMIM38, GOLGA8T, GOLGA8Q, GOLGA8N, GOLGA8H,
GOLGA8J, SOS1, CARD14, DECR1, CHRNE, CD274, ADO, MAG, SLC22A13, CABLES1, CACNG5, OR52K2, OR2A5, P2RX6, SPDYE13, TMPRSS11E, ZNF155, CCZ1B, CAPN8, MYCN, MPZL3, BUB1, FBXL15, PRSS16, LEPROT,
BCCIP, KRCC1, PRAMEF2, TNFAIP3, TRIM38, EIF5AL1, SPMIP9, KCNJ18, RNASEH1, VPS72, MUS81, NOAZFP, NUP54, DDX56, POLG2, TRIM49D2, UGT2B11, TMEM247, KRTAP11-1, SCNN1D, POLRMT, ZNF552, KIF5A, ZNF91, REX1BD,
AREG, CNTD1, ZDHHC22, GDPGP1, KDM4F, CSP2, PGAP4, LORICRIN, OR10P1, CNOT6, GRID2, ST3GAL4, LGALS9C, CST5, GOLGA6L2, ZNF302, SCGB2B2, GOLGA6L7, OR8B12, LGALS3, CRIP2, CRACR2A, LRRC19, PRRG4, TEX261,
CLEC1B, GUCY2C, KCNC4, MRGPRX4, HIGD2A, NOP16, PLSCR3, ZNF331, CLEC4D, CATSPER2, FAM236B, GALNTL6, ZNF234, E2F1, PTCD3, METAP1, GCSAML, SLC51B, PMF1-BGLAP, TEX11, FEZ2, PGAM4, TRAF3IP3, ST3GAL5, GOLGA8R,
GOLGA8O, FAM236C, TGM4, AMER3, TNN, ATL1, GPHN, PIK3C2G, MAML1, LYPD2, NPS, ZNF573, NLRP4, RNASE13, MAGI1, PRAMEF26, OR8H3, CATSPERE, SIMC1, OR52D1, EIF4EBP3, DNMT3L, TRIM6-TRIM34, FMO3, PNOC,
UBAP2L, VAV3, ELP5, FMO4, GRIFIN, MRAP, CENPK, PPWD1, PNISR, OR4F15, RGS18, NXPE1, SMCO1, SLC13A4, ALPG, EXOSC3, PLCG1, IQGAP1, TSPAN14, AAMP, MRPS35, OR52P1, OR8G3, SNCAIP, IRAK4,
SELENOP, ADORA3, NXPE4, PAICS, TNPO2, VCF2, PLPPR2, TRMU, LRP12, CDKL2, WDR4, NDUFV3, CFAP54, SMOX, NOTCH2NLC, AMER1, IP6K2, CTXN2, LRFN3, MICAL2, OR4L1, AKAP1, TSSK2, INPP4A, ZMAT5,
PAPOLA, STK33, BOLA2B, DEFB119, CASP2, KRTAP12-1, FCHSD1, COPS3, OR11H1, OR11H12, CCDC169-SOHLH2, ZNF268, GSTA1, HIF3A, PANX3, NBPF12, TUBB, SBDS, GML, POP5, NPR2, CD226, MASP2, IFNK, OR7G3,
OR10H5, ATP1A3, KRT28, FOLR3, TVP23B, GATA6, PRH2, GLRX3, IFI6, ATP6V0B, NOBOX, CCDC7, RPGRIP1, PCDHGA3, RNF215, SSH1, MPHOSPH9, MGA, MTAP, RD3L, OR52R1, MAP1LC3A, BLCAP, PDE4C, SPRR3,
TECPR1, TFF3, FGF13, CAMK2B, CDK15, ZNF841, ZNF432, SLFNL1, SLC24A4, NRAS, MALRD1, ABI3BP, RNF141, NEB, MAGEA1, GNRH1, FGF17, MRLN, FAM234A, SERTM1, TRIM40, CNNM4, OR8H1, NUDT12, MFN2,
CD53, SLC6A6, AFF2, GARIN6, NFATC4, ZKSCAN2, CCDC28A, LY6S-AS1, ARHGEF10, GIMAP8, NAT8, IRGM, RAMP1, CNDP1, TDRD12, DDX53, ENTHD1, GRIPAP1, ASMT, PCSK9, SERPINB9, HLA-DOA, PGAP3, STEAP2, TMPRSS2,
ATP5MC3, OR56A5, ODAM, HADHB, CLK4, MTRF1, BFSP2, SPATC1, NOXRED1, SH2B3, EMC4, PLXNB3, RBM11, SAFB, ZNF852, ZMAT4, SYS1, LGALS14, KCNK13, LRRC66, PPP1R26, SLC16A13, LYRM7, SERPINA4, SERPINA5,
GPSM2, HADH, MAOB, CDC50B, TMSB10, PPM1N, SLC9A4, LCE6A, OR6M1, OGDHL, OPN3, HSPB7, THSD1, SEC14L4, TMEM151B, PACRGL, GPR61, CCNB1IP1, SLCO1B3, RPL11, VASP, LDLR, RBP7, HOXC6, CRB2,
CHAC2, DCAF6, MED26, PLA2G4B, CDIP1, IGFBP2, LGALS13, OR9I1, SCGB1C2, OR6C75, FUNDC1, RAPSN, NOPCHAP1, CXXC4, SMARCD3, BOLA3, TSR2, IL37, CDHR4, RAP1A, MYOC, TBCEL, LINC02854, CCL5, ZFAT,
ABCC10, STON1, CCDC148, HLA-DRB5, TMEM72, ZNF527, EME2, CYP2S1, TMEM139, PYGM, FARSA, CA4, MAGEB5, IL33, OR51F1, GLIPR1, OR2AT4, OR2AG1, RAG2, CAPN13, ATP2B4, OTOP2, GREM2, SMPDL3A, TRIM14,
ZNF17, MRPL40, IMMT, DEDD2, PLAAT2, SPINK13, HDAC6, FATE1, DEFA5, RAD52, ITLN2, RMDN2, ASIC2, SOCS4, KLF18, TMEM165, DKK1, RNF2, LLPH, NYAP2, CHRNA6, MSH4, RGL4, SHCBP1L, SCYGR3,
OR6C2, ACSBG2, CCDC182, EEF1B2, NDUFS1, PEX5L, UBE2L3, HOXC4, TMEM91, HSD3B2, OR8D2, LOXL2, IDI2, CCR5, TRO, EEF2, CPLX4, RPLP2, PRKG2, PEDS1, PSMD6, MPP4, KRT10, AMBRA1, ITGAL,
PNPLA6, RPP25L, TGIF2, ANXA6, FDX1, PTGDS, CCDC196, CDKL3, ZNF280D, MMP14, QNG1, FITM1, PMPCB, OR6P1, CFHR2, SLC6A7, CATIP, MRPL42, MPV17, ZFAND6, UBE2G2, CASP9, KIAA0408, YES1, HACD1,
ATP4B, UGT2B10, CA1, OR5P3, UAP1, CEACAM16, NAP1L5, HNRNPCL3, CELF2, S1PR4, TBC1D3, TBC1D3B, TBC1D3L, CSRP2, RAB26, TMUB1, KLHDC7A, EOLA1, KLK13, KCNB2, UTP14C, BLOC1S4, WDR77, SP100, AP3M2,
UGT1A7, RASSF8, SULT1C3, TWNK, SKI, PGA4, PGA5, IGSF11, TEX55, CTNS, SHPK, FMNL1, GTF2E1, STPG3, ALG5, ZNF784, ASAP3, CAPZA2, JAK2, AP4S1, LIF, KLHL8, ERAP2, TGM6, ENAM,
UGT1A9, SEC14L1, TMPRSS3, DEFB1, IFNA7, CSAG3, PTPRC, RPLP1, DCAF11, MYBPC1, BDH1, USP11, KRT1, SKIC8, IFNA6, KRTAP20-4, CTAGE1, ERICH5, BSN, HTATSF1, ADGRF1, S100A7, CFHR4, NHP2, TLR2,
SYNPO2, MAPK13, DNAI2, SV2B, BRIP1, CAV3, GDF10, SEC14L3, CFC1, PMP22, TRIM75, ADPGK, UCP1, FXR2, CNDP2, SMIM3, ADIPOQ, UGT2B28, ASPN, ZNF583, ZNF808, OR2T27, RAB12, CLUH, PFKM,
FLAD1, TOMM5, CFTR, TSTD1, GOLGA1, SIDT2, IL17B, CD47, PHF7, KIAA1586, RNF149, XKR9, LACTB2, PTCHD3, NTMT2, FCER2, EXOC6, TBC1D28, SSU72L5, KDM4B, DBX1, LCE1C, STX4, CLDN5, EXO1,
HAO2, ZNF609, BPIFC, ZMYM1, TFRC, PDPK1, PIK3C3, MFAP3L, OIP5, NR1H3, ANO8, CLEC5A, NCLN, COX6C, SSR2, ECT2, ZSWIM3, MINPP1, FPR2, TLX2, NUFIP2, HAAO, PRELID1, RAB24, SPATA19,
PITRM1, LPCAT2, SLX1A, SLX1B, RNFT1-DT, GOLGA6L1, DLEU7, MGAT4A, OR1L8, TES, OR2C3, TRIM2, OR51I1, MTMR6, CFAP68, FYB2, FHOD1, HMG20A, REG4, PDE4DIP, SPMIP7, OR13G1, DRC7, ARL6IP1, NCBP2L,
PREB, BATF, NME9, PRB2, MORC1, STMN1, TMEM26, UTP23, ZNF735, ZNF431, SPMIP11, NACA, GPD2, DNMT3B, DLC1, RAB32, ZNF701, HSD17B4, EXOC7, COX5A, CSPG4, PRAC2, PRAC1, ITGA8, SPTLC3,
DNAJA2, DLL1, COLEC12, KCNK1, MTUS1, S100A12, WWP1, SULT1A1, CPNE1, GJB3, SLC38A8, SPSB3, ALDH1A2, PXYLP1, CD81, MYL11, RHOQ, PLEKHG1, PRR30, CCL28, IGF2, LCP2, TM7SF2, VWA5B2, SAMD13,
MAGEA9B, EXOC3L2, HTR3C, TSPAN13, CEACAM18, HSFX4, HMSD, OR51B2, GPR148, NR3C1, RSPH4A, PABIR3, RNF123, ZNF493, IGDCC4, PTPN23, SGCG, CRX, OR1N1, ABAT, SPINK7, DELE1, PQBP1, RTP1, IFI44,
IMMP1L, NDUFA1, RNF113A, GKN1, CPA2, OR52E4, TERB2, CATSPER1, RFLNB, NDUFS4, RFPL4B, TMEM215, LDHD, ATG9B, RANBP3L, RGS7BP, TGFBI, NIPSNAP3A, ZNF181, TELO2, FCGR2A, DUSP28, ZBTB43, SEC23IP, UXT,
POU2AF1, PCDHA9, NUP93, ARMH2, LIN9, MTCH2, HERC2, SAMD11, OR8K5, SOCS5, TMC1, TMEM69, GPBP1L1, IFFO1, APOL3, PAGE3, NIM1K, RNF34, SSPN, SETD1A, ECSCR, ANKMY2, ZNF575, ACOX2, CDCA2,
SLC35F4, CLEC4M, GRIA4, ANKRD55, ATF7IP2, KAT7, ENTPD7, WDPCP, WDR20, HSP90AA1, SLC7A6, TMCO6, TRIM13, ZNF727, WDR26, CD200R1, ZAR1, UCHL3, COMMD6, ABHD14A, POTEC, RTP2, RHOBTB1, SPDEF, DACH1,
LHFPL7, TSPAN31, GRK4, ABHD11, RNASEH2A, PLEKHO2, GADL1, MYBPHL, SCCPDH, TARS1, CCNT2, F2RL2, DEFB121, TTC36, OR5B3, CMC4, ADGRD2, LRIG2, EPN3, USP33, ZNF256, SLC13A5, TOE1, KRT27, TNFSF12,
DDI2, TKTL2, RPIA, EIF2AK3, CEP83, ZMYND12, PPCS, C1QTNF9B, ESPNL, RNF167, GJD4, UGT2B17, PHF20L1, TBPL2, PHGDH, PABPC1L, DOK7, TXNRD3, ZNF708, MISP3, RHCG, TPRX1, SND1, CETP, OR6B1,
TP53, CALD1, ITGB7, F8, RNF223, SELL, ADCK2, FETUB, GSDMC, CIB1, ASDURF, EMC3, UNC13C, B4GALNT2, MUSTN1, CGAS, OR4C13, BCL2L10, UBE2J1, PDILT, RPS10, SUSD3, PHYHD1, SCAMP5, RAB21,
SLC7A4, CISD1, EMP1, PDGFRA, TRAPPC13, SHLD3, TMEM223, EIF3I, OR8U3, TACO1, LETMD1, PIP4P2, OR2T11, CORIN, METTL14, CEACAM20, PRDM9, CNOT8, USP50, RLBP1, ERLN, OR1S1, FRRS1, ATF3, SH3BGRL,
LCA5L, CACNA2D1, TMOD1, UGT2A3, TMEM212, ANTXRL, SHBG, TGIF2LY, TIA1, ERI3, DDC, NISCH, ZNF43, JAKMIP2, NDNF, ST8SIA4, PPP1R14D, PCSK6, SCG2, PUSL1, RNF168, SMIM36, HSD17B1, USP17L4, SLC43A3,
SENP8, UGT2B15, TSHB, AP5S1, ACADM, SMU1, SPAG7, UBR1, GNAL, IFNA8, DNAH7, LGALS9, CLRN1, MYO7B, NAPG, CCR3, MLPH, RAET1L, SLC16A3, KMO, RCBTB2, KRTAP10-1, NR1H4, STC1, HSPG2,
HINFP, ARTN, HLA-B, TNNT1, KRTAP21-3, RACK1, EVC2, SGCD, GTF2H2C, RABEP1, NRP1, OR51B4, KIFAP3, MTSS2, ASCC1, BCAS1, CHCHD2, WDR44, PPP3R1, LDHA, ACSL4, PHB2, EMG1, DNAJA3, ACY3,
NAT14, HMGCS2, COG6, ZNF620, ZNF619, S100P, MUC13, SMIM29, PHF8, SUPT7L, MTHFD2L, GDI1, CST1, POLR2E, CCDC172, KIR2DL4, PTPMT1, TAGLN2, TMEM147, CDK14, CARMIL2, MCU, ALG9, COL15A1, FRMD7,
PAMR1, TPRX2, DEPTOR, DLST, LRRC74A, ITGA6, RHOU, TMEM205, RAB3D, ZNF14, LRRK2, CD86, MAN2A2, TUBGCP4, PSMD10, ABCB1, SRGN, SCN2B, SLC38A10, TTI1, RPRD1B, RPL30, OR1N2, ZNRD2, PDZRN4,
ATG10, SPX, LMBR1L, CDK5R1, EED, COPS6, TENT2, PROC, CERS6, OR4D6, ST6GALNAC5, PATE3, TMEM123, MTMR9, CD63, NGLY1, CCDC82, JRKL, SNF8, TAFA1, NEBL, HNRNPAB, ZNF226, PRSS8, IQCF6,
CPXM2, DLL3, GNAT1, ZNF880, MBD5, ZMYND11, ITIH3, MAST4, HSPA1B, TMBIM1, BORCS5, G3BP2, CCNL2, SLC9D1, MS4A18, BHMT2, RPE, TAS2R16, MICOS10, COXFA4, TMEM174, OR2T8, TMEM236, APP, AMT,
VCL, CCDC47, RSPH6A, ZNF740, CAMSAP2, KLHDC9, L1TD1, SLC35B4, OR2T34, TACSTD2, CLDN2, PRPH2, HLTF, TBX10, PFDN5, RFC4, CPEB4, SMIM7, TECRL, UCMA, PTGDR, SSU72L1, KCNIP1, CLEC18B, CLIP3,
BOD1L2, PRKAB2, APIP, RELA, REL, CIITA, TRIM48, PKD2L1, MNDA, ID3, FNIP1, MSMB, PNN, ARMH4, CEACAM19, LRIT3, VNN1, RNF20, PHYHIP, TPM3, CEACAM6, CYP2A6, GP2, GIMAP4, ANAPC11,
RNPEP, GPHB5, RNASE7, RAB40A, NDUFS6, DLX3, INSL3, ZNF75D, ZNF449, SLC6A14, THY1, BTAF1, SREK1, LRPAP1, APOF, STMN2, IGLL1, TCF23, NEURL4, GRWD1, DEFB105B, TAS2R9, COASY, TMEM169, ABCB9,
PIRT, EXD2, PATL2, B2M, PPP1R3D, PDE6D, STT3B, SFI1, CIPC, CFAP418, COL6A6, CDH10, DSPP, DESI2, CEP250, PRAMEF33, ESAM, NOSTRIN, OR1S2, ATP6V1B1, GRHPR, ZIM3, MPZ, PPARG, RNF14,
GALP, GALNT18, EFEMP2, ZNF41, CRTC1, SLC25A11, FSD1L, SMYD5, MOBP, COQ5, KLC1, CCL22, CETN2, NXPH1, ZCCHC13, C4B, C4A, HRH4, CHI3L2, RSPH14, NFKBIZ, OR2M7, RAB36, ODF2L, TOMM40,
ITGAV, NKX3-2, TNFAIP8, TCEAL6, LRRCC1, TEC, SUSD6, KLHL30, GLDN, SLC45A1, KLHL14, ATXN3, MT1B, UBE2E2, KCNE2, TRIM36, UMOD, UBXN6, PTPN7, SNAP29, PLEKHA3, TMEM37, ZNF623, RBM41, DEFA1B,
DEFA3, DEFA1, UGT1A4, MYOZ3, ARHGAP6, TXNL1, STEAP3, CRLF3, BTN1A1, HADHA, PCNA, RFC5, SLC2A9, SLC25A19, TAF1L, SUCNR1, CACNA1G, SLC5A5, TMEM14A, LCA5, KRTAP4-9, LOC100996750, TMEM50B, ZNF607, ZNF282,
ABHD16B, MMP13, CD33, THOP1, TMCC1, ACTR3B, CYP2C19, NUDCD3, SHLD1, EVX1, SLC2A2, HAVCR2, ADH7, GOLGA2, TAGAP, FPGS, OR56B4, SSR4, OAZ3, ARHGEF7, SLC26A3, AGTR1, RGPD1, PABIR1, VCF1,
CCL1, DEFB135, LYPLA2, USH2A, GJC3, ZNF816, DEFB107A, PTCHD4, DNAJC5, TRIOBP, GBP2, TYRP1, PRR19, SNRPD2, QPCTL, MAN1B1, EID2, CD84, NFAT5, IL1R2, ZNF34, CLDN12, GCNT2, SP2, TNP1,
NAA20, OR5D18, MCF2, SLC13A1, RSU1, MARCHF7, SCGN, SAXO4, C1QTNF3, RFC2, MLC1, KIF16B, VPS8, GPR6, PPP1R21, DNAJC3, CDPF1, CHCHD1, OR4K3, OR14J1, SEC11A, UHRF1, ARRDC5, RFX8, RCAN2,
ZFP42, TMED5, BCL7A, TMEM94, PDCD1, CYP8B1, GABRG1, RERG, CEACAM8, CTLA4, CNPY1, ITGA2B, MMP25, EI24, TRAPPC2, OFD1, FAM236A, MATN1, TRAIP, RNF144B, TUBB4B, SLC5A1, IL17RD, PDIK1L, MDFIC2,
SMIM26, PVRIG, TMEM14B, CCDC191, MMP1, FUT5, KCNAB3, CST9, TRHR, NFIA, DUSP21, AP3S2, ZNF101, ADAM32, CLCN6, MTHFR, CD4, VWA2, PPP1R2, SPRTN, OR6C3, NDN, DACT2, GOLGA8S, ARMH1,
BCAP31, SCNN1B, NDUFA12, NR1I2, LIPH, DEFB4B, HSPA12B, TYW1B, CCL8, LHCGR, ZNF525, MKRN2OS, OR4N4, MEP1A, CXCL8, ZNF572, ZCRB1, WDFY2, OR4F29, OR4F21, OR4F16, MYD88, PON3, EYA1, PACRG,
TIRAP, NEIL3, ZNF883, NUDT4B, TENT5D, USP53, ROPN1B, FAM181B, SH2D1A, CHCHD5, EBF4, CETN1, TRIM49, MROH2A, PPIAP39, MPC1L, ACYP1, MUC17, SUMO4, UQCC1, NME6, GID8, NGRN, IFIT2, CCDC32,
IKBKG, ERAS, UTP3, AOC1, FYCO1, PCYT1A, RPP25, PARVG, GSTK1, POLI, LMNB2, SPACA1, MARK2, PRDM2, VPREB1, PDK2, HMBOX1, INTS9, TSPAN6, ZFYVE19, OR2AE1, USHBP1, RFPL4A, CSRP1, NRSN2,
FBXL22, ZNF417, RBM48, KCNK5, BCS1L, GAGE12B, RNPC3, FDXACB1, ATG13, CEP295NL, ZNF839, HABP2, EFR3A, TNK2, SAMD7, EDEM3, ZKSCAN7, SEC61A1, HOXD4, GC, SLC22A6, NREP, FLVCR1, PLAAT3, GCGR,
SCGB1D1, SLTM, PCDHGA11, KRT23, LMF2, RPS27L, BTNL9, ANKRD52, CIB4, NME4, THNSL2, TCN1, ARHGEF12, TRPS1, LAIR1, MRS2, ERMN, CENPW, KLHL6, SCT, LMTK3, KRTAP10-11, H2AP, CLIC2, RALGPS2,
CLDND2, SP5, CLPS, NAPSA, GZMA, CRYBG2, TMEM254, AKR1B15, TBX22, NBPF26, MAP3K4-AS1, CYP2A7, MOK, SPG21, BTBD8, OR2H2, SMARCA2, NSDHL, MYO1G, NSFL1C, PRAM1, IFIH1, PRR9, KRT14, GOLGA8K,
CXCL13, IQSEC3, EML6, SLC17A5, DNAJA4, CCL4, CLCF1, ZNHIT3, RNF138, LGI1, GPNMB, PEF1, PDCD6IP, LRRC10, CUTA, IL6, MED27, SLC35B3, TMEM101, DNAJC7, ZUP1, SNAI3, SMIM31, PRB3, PRB4,
CBR4, OR5I1, PGCKA1, GOLGA6L10, CT47A7, CT47B1, POLK, DUSP19, GATA1, RAB43, TFDP3, HSPBAP1, RBL2, CPAP, NUTM2G, RNF208, FCRL4, LGALS12, S100A9, PPP1R35, RPS19BP1, ZACN, SAXO2, EFL1, SPAG6,
MRPL16, EDDM3A, PSMA8, CD244, CCDC146, CRK, CAPZB, NAALADL2, ZNF33A, YIPF3, TEX14, IGBP1C, OR1Q1, UTP11, B3GALT6, NALF2, IGFL1, ZNF682, ANP32E, THAP3, TRIM31, ULBP1, IL20RA, TC2N, TTLL4,
LAPTM4A, LRRC28, ARR3, BMPR1A, CEP290, TMTC3, PNMA8B, CGB8, CGB3, MB, SLC9A7, FAM222B, ERAL1, PCDH10, PGF, GABARAP, ARRDC3, EFHC1, PSME3, ENSA, TBC1D7, MANBAL, OR13C9, SDR39U1, PRKCA,
SLC7A7, DEFB112, COX6B1, SELENOS, ACTL7A, HERC3, DEPP1, ASB4, OR4E1, ARL14EPL, TMEM52B, LRRTM3, EMC1, NUDT16L1, CREB5, TAF1A, GFI1B, LRRC24, CD3D, DSC3, ASCL5, PSMB5, CAMLG, ANKRD31, TFE3,
UBE2T, EID1, KCTD19, LRRC36, FAM184A, TAF13, CST11, MOB4, EIF3B, IL17REL, CACNG1, SARDH, DOK1, CXXC1, POLR1E, RPS15A, OIT3, ADAMTSL3, OR2V1, ZFP69B, CDY1, CDY2A, EPB41L4A, KRTAP12-3, XAB2,
PET100, COPZ1, SLC14A1, P2RX3, TNS4, ATP10A, GATA4, POM121, CHRNB3, TREH, MBOAT7, TP53AIP1, NRN1L, CYB5A, AK1, LRIT1, PRKCE, TTLL8, NCKAP5, ZSWIM9, ATP10B, TAS2R31, TAB2, MINDY2, H2AC25,
H2BC26, NAALAD2, CFH, ATP11A, ASAH1, HSPA6, HES3, FMOD, NAA50, ATP6V1A, KHDC1, DRICH1, HNF1A, PTGR2, EMP3, RFT1, MAPT, GPC3, ADNP2, ANKZF1, ATG9A, CHMP2A, MORF4L2, SMCO4, TMED7-TICAM2,
PPP2R3C, LACTBL1, SLC35D1, RNF11, BCLAF3, FAM47E-STBD1, AGTPBP1, APOBEC1, PRKAG1, CTU1, ATG101, CAPSL, ZNF100, SSTR4, CFAP43, NCAPG, ZBTB32, TGM3, PRSS36, E4F1, STH, FAM90A23, FAM90A7, FAM90A11, FAM90A22,
ATP6V0A4, WDR6, MNX1, MATN2, OSCAR, NDUFA3, RCAN1, CLCA2, SCFD2, CHST1, EPHA4, DNAJC18, CCDC185, CDKL4, GUCY1B1, PPP3CC, CENPF, MSX1, BUB1B, RASL10B, SPRR2D, NLRC4, CNOT10, SLC4A3, KLHL10,
CDH20, MATN4, OR5AN1, ITGAX, UNC5B, BTN2A2, VWA8, FLRT1, MYSM1, SPDYE8, TCAF1, NPM2, PLGLB2, DRAXIN, SMAD1, TLN1, GK, METAP2, CHMP5, CENPN, NEMP2, DOK2, S100A5, HSPA9, PIN4,
REG3G, ANKAR, KRT4, NUGGC, CENPI, SPHK1, NUBP2, TTC39B, SYTL2, ABLIM1, GRAP2, PRSS56, BASP1, TMEM151A, GNAT3, CCDC50, NBR1, MINK1, GPR55, DDX1, SH2D3C, SMPX, NCF4, GLTPD2, OR4S2,
CHRNA4, SLC25A6, FXYD4, PRM3, DDI1, AMY1C, AMY1A, STRA8, ESM1, ALOX15B, HES4, RASL11A, KLK12, OTULIN-DT, MAGEB1, TSBP1, NDST1, FUT1, SULT1C4, OR4D5, APOM, RALGAPB, C4BPB, CCDC175, OR5AR1,
PRRT3, ATP6V0E1, PATL1, KRTAP2-2, ZNG1F, SSX4B, SRCAP, PKP4, AKAP14, LAMC2, BPIFB4, XCR1, PNRC1, DCTN2, ROM1, IL9, DDX42, ATP6V1G2, SERPINE2, OR10S1, KCNJ14, APOE, TMEM278, OR2J3, IRX6,
CTXN3, NOD1, SMIM10, CFAP107, SPATA31G1, CHEK2, SPICP3, ITFG2, GAS2, FANCF, ZNF496, AUH, TARBP2, NSUN6, ARL5B, UCHL1, NDRG4, PCMTD2, BYSL, MED20, ANO2, OR6K6, KNSTRN, BPIFA3, USH1G,
PTCD2, CARMIL1, CARD8, PDK3, MTARC2, EPB41, DAZ2, DAZ4, ROMO1, USP48, MYADML2, MAVS, KPNA7, TNFSF15, HHLA1, SNURF, TEPSIN, NDUFAF8, LILRB4, ABI2, RBMS3, FAM181A, CCDC85A, TESC, DND1,
MS4A2, SIN3B, RIPOR1, NDC1, CBR3, PIGL, USP30, HRCT1, PIKFYVE, CEND1, SLFN13, WTAP, ACSM3, BTNL3, HSD17B3, ECM1, UBE2Z, MSMO1, CSMD3, ADSS2, MCMDC2, RNASE12, ZHX2, NDUFAF4, TERF2IP,
SLC25A35, CSTL1, SLC47A2, OR5K2, MAP10, NLRP1, ETV1, CCDC73, POGLUT3, PRKCZ, NQO1, CFAP141, UGT1A5, ORAI1, OBI1, CXCL10, SLC25A34, BEST1, ASAH2B, GPR179, DERA, KCNAB2, SIGLECL1, OPRD1, CTBP2,
FANCD2, KIAA0232, UBL7, GTPBP3, TEX54, SEC14L2, PFDN4, RAET1G, RHOG, RBPMS2, HBS1L, ETF1, OCSTAMP, PSG7, PSMG4, SLC5A4, ZNF765, SP140L, ZBTB22, BRICD5, TPPP3, EVI2B, SMIM8, EPS8L1, ARHGAP12,
PSG9, PLG, SPATA1, MORF4L1, TRMT9B, MYH4, CCND3, MMP8, PRR23D2, PGA3, SLC35A5, DNAH8, CATSPERB, INTS10, VIM, CPPED1, KATNBL1, ERC2, ICA1, SLC2A11, REC114, GIMD1, TRAF5, OGG1, FRMD4A

Link: https://ncbi.nlm.nih.gov/gene/2103
